NCI-H2170
Homo sapiens, Harmonizome dataset Klijn et al., Nat. Biotechnol., 2015 Cell Line Gene Expression Profiles

Set type: cell line
Association: gene-cell line associations by differential expression of gene across cell lines
Measurement: gene expression by RNA-seq

High expression (709):
CDC6, TRIM33, NRAS, MIEN1, TCAP, SIKE1, CSDE1, PGAP3, G6PD, ZNF746, PVT1, CTSC, CAPN10, TSC2, ECI1, DNM3, MIR4728, BCAS2, RAPGEFL1, GEMIN2, MIR1204, CDH26, WIPF2, PLCB1, PRMT1,
TOMM40, FECH, GPD2, TALDO1, PITRM1-AS1, STRN4, PITRM1, CABYR, EBPL, SPIN2B, HSPBP1, ENOPH1, DENND11, GRB7, GNL3L, TMEM238, MIA2, FASTKD2, DHRS4-AS1, NHERF2, HSPB6, MAFG, SLC27A5, GSR, ITPA,
ERBB2, FZD5, PPP2R1A, RALGAPA1, RPS19BP1, DEF8, RPS19, NOP9, SEC23A, WFDC3, MTA1, EPN1, RHBDL1, ME1, KIAA1549, MSL3B, ZC3H18, NCF2, SOCS4, AKT2, IRAK1, PICK1, DGKQ, ARFGEF1, HIBCH,
DHX34, AKR1C3, SCNN1A, B3GNT7, AKT1S1, MTERF4, BDH2, MARS2, SRSF10, TMEM192, PNPT1, MTMR6, DUS1L, KARS1, U2AF2, KLHL36, DRC4, SBF1, CHMP2A, SPATA2L, SLC4A2, SLC30A9, PHKA1, CTU1, TSEN34,
CRACR2B, CIDEB, ZNF524, TRAPPC6B, AIMP1, PRR19, AHCY, GTF3A, GDPD3, OSGIN1, INAVA, PNKD, ARF5, ATP5F1C, PRORP, GAN, TPTE2P5, PAFAH1B3, PNN, TMEM170A, TPM3P9, KBTBD6, PSMA6, GMFB, MGST1,
ADCY7, NDUFA3, KBTBD7, MOB4, TRIP6, NUDT9, CTU2, LGALS8-AS1, DENND2C, EGLN2, DLG3, RPE, ZSCAN12, THEM6, SAP18, PRPF31, RAB4B-EGLN2, UPK3BL1, PPA2, LZTS3, IKBKG, ITPKC, APTR, MRPL57, GNPNAT1,
LOC100288846, AP2B1, CHMP3, SNRNP70, ZNF146, ZNF787, RNF103-CHMP3, URAHP, ISOC2, VPS36, EMC8, SLC75A1, UCK2, BRMS1L, NMB, MYO5B, KIF21A, RARA, UBQLN4, EXPH5, FMC1, ABLIM1, ADGRV1, ZMYM2, SNORD23,
NDUFB2, TMUB1, CRIPAK, IFRD1, BMF, CMAS, SLC9B1, UBE2M, BICRA, TMEM183A, SGMS1, RAC3, KLHDC2, PNKP, TRMT61B, BPNT1, SLC25A5-AS1, GRWD1, ZNRF1, STARD3, SH3D19, SRSF7, CENPBD2P, SCFD2, MIR4741,
USP40, GTF2I, NFXL1, NQO1, SMAD9, CCDC61, ZNF444, EPHX1, FTL, CISD2, YBX3, PGD, SH3BGRL2, LIG1, ATP7B, NDUFB2-AS1, MRPS35, ELF3, NAF1, C19orf48P, PUS7, USP10, D2HGDH, HSD17B10, CYP4V2,
AMPD1, PITPNM3, WDR59, CIAO2B, SPTBN2, GSK3A, GSTP1, HSD11B1L, CAMKK1, LOC93622, DDHD1, PRR12, SPTB, PECR, ARHGAP35, RTRAF, MIR4749, KCNIP4, ATP11C, CPAP, NME2, PEX5, RPS11, UBAC2, DNAJC22,
TTC5, CACNB4, HEATR3, PPP5C, RPS16, UBL4A, SEC23B, FCSK, CADPS2, IL17D, LTBR, MORC2-AS1, TAS2R5, TRAF4, SNRPD2, NUDT19, DTYMK, NDUFS1, LNX2, IARS2, ADISSP, MDH2, DNAAF2, PWWP2B, RECQL4,
LGALS8, RPS5, PIH1D1, NXT2, RDH13, ARFGEF3, FBXO31, MORC2, PTOV1, KLF5, DNPEP, SESTD1, LOC100506596, COA6, METAP1, PCTP, NDFIP2, UQCC3, CLASRP, UVSSA, POLR2J2, HDGF, ZNF507, FAM177A1, ZNF783,
GALNT3, ABCE1, SLC25A15, SYNE4, ALG11, LONRF3, SRXN1, INTS6, POLR2I, MXD1, ANAPC1, ESRP2, GALNT18, PYCR1, CNOT3, SDHAF1, SRP9, SLC4A11, PHKB, SLC35F5, ZNF786, STEAP1, CAPNS1, STEAP2, MVD,
TMEM169, UBR3, ASNSD1, PSMD8, AARSD1, SMARCA5-AS1, SPIRE2, ACACA, NDUFAF5, RIT1, GPI, HSPE1-MOB4, SLC25A5, FAR2, MIDN, BCR, TMEM33, UTP25, MAN2B2, UBE2K, DNAJC10, ASB13, OPLAH, COX4I1, NR2F6,
LDHB, ZDHHC9, POLR1G, OPA3, ZNF865, PRKRA, RUVBL2, SPINT2, RBM20, NARS1, CARS2, IKZF2, SPATA6L, CLDN4, SETD7, SMG5, PDSS2, AP1AR, TSPAN7, HSBP1, SYTL2, REPIN1, YIPF6, ANAPC11, SNX12,
CRIP1, VPS37C, CAMK1D, METTL13, AMT, WDR24, SLC44A4, PANX2, URB2, SUCLA2, CCNO, CUL4A, PPFIA3, SMPD2, DHRS12, PLA2G12A, GAK, CMYA5, RLIM, HNRNPUL1, DPY19L1P1, APRT, CARD9, PLEKHA6, UCHL3,
MRPL51, PPP6R2, PLLP, PRMT3, ZNF398, ZMYND11, SPATA13, LDLRAD1, CAPN5, H2BC12, LSMEM1, CC2D2A, SNORD88B, SHKBP1, HSBP1L1, SUPT20H, NDUFA1, DCTN6, LTAP1, TRIM28, EGF, ZNF593, CRIP2, MON1B, PAIP1,
PCID2, RCC1L, GNB2, EPN3, CENPBD1P, ACAT1, MCIDAS, EIF4E, LUC7L2, CAPN2, UGDH, CARD14, H4C16, EMC10, MYPOP, SELENOI, CMTM4, UNKL, DMAC2, MTRF1, NAT14, MCRIP2, ABHD13, TXNRD1, BRCC3,
ARMCX5, WEE2-AS1, NOP2, PPP2R3C, GARIN5A, GPALPP1, SACK1E, CYB5A, EI24, KRTCAP3, RUNDC1, SEH1L, RBM42, RBFA, GIT1, NOP53, CHMP4A, XPO7, NFRKB, H2BC21, CPLX1, RAB26, TFDP1, MAPK12, TMEM182,
PCBP1, L3MBTL3, TKFC, NDUFS2, PHETA2, ENOX2, ABHD4, SLC26A1, MIB2, TPT1, POLR2J3, NME1-NME2, CHMP1A, SGMS2, NAIF1, RNF166, MRPS12, ECH1, SINHCAF, RPIA, TMEM147, ZNF525, OSBPL1A, ADAT1, ABCB10,
UFM1, RASD1, ANKMY1, AKT1, UQCC2, PLEKHA7, NUP58, CMTR2, AP2A1, FAM199X, PPP1R7, RCHY1, PPP1R12C, FIS1, IDI2-AS1, C22orf39, LIN7B, FLRT1, SCAND1, ASIP, KLHL31, IMMP2L, KCTD3, LOC100132287, TMX1,
CYP51A1-AS1, ELAPOR2, PAK4, PDCD2L, OSBPL7, MIR621, TSLIG3C, H2BC18, KIAA0319, RPL13, SCARNA13, RNPEP, ATF4, TTLL12, NUP35, UTP14C, DDX18, AFAP1-AS1, MARVELD3, PPP2R2A, LOC145837, CBR3, C2CD5, SUGT1P3, MUC4,
CAPN1, APOC1, ODR4, NDUFV1, LOC729737, RHEB, RNF6, AAMP, PAXIP1-DT, NFKBIB, PAXIP1, KLHL5, RAP1GDS1, RALY, TRPM4, UBL3, ZSCAN31, STRAP, CYB561, TANK, M1AP, RNPEPL1, LIN54, TEX261, TES,
SPRTN, SNORA14B, DNAJC3-DT, CLGN, ADAM15, TRAPPC6A, NUDT15, CTBP1-AS, TRIM16L, RNF32-DT, TMEM45B, EXOC8, TMEM144, NARS2, ACP6, GAS6-AS1, ESRRA, MIR4653, RAET1E-AS1, CERS2, DYNLT1, TRABD, SMG7-AS1, MZT2A, YDJC,
KLHL8, MOCOS, RNF144B, ASCC2, PTGR2, ZNF483, ADGRF3, CRCP, SCARNA16, USF2, PIGY, RFC3, RFFL, PRKCH, UFC1, BCL2L12, SLC12A9, RNF141, MRPS14, RPS29, LOC728975, DERA, STAP2, CD101, ATP5MF,
SELENOP, DNMT3A, ZNF579, LRRCC1, FMO5, PRKAR1B, DLAT, PPIL6, ZCCHC14, TSPAN12, RDH10, ELOVL6, SLC7A1, IFRD2, H2BC11, TNPO3, CLN8, SLC66A2, KLHDC4, KLF3-AS1, LOC374443, MYH14, EPS8L1, RBM23, ZBTB7B,
AP1G1, RPL28, FBL, ZFHX3, TMTC4, HMBS, FASTKD1, SSRP1, H4C8, TMEM126B, GPAT2, ZXDB, PARD6A, LOC100129917, THAP4, SELENOH, GNB1L, PGM2, LARP4B, SELENOO, WDSUB1, MEST, DUSP12, CBR3-AS1, NOL4L,
VILL, CBS, LOC100506469, GNAS, RAB5IF, BLOC1S4, MTA2, RAD51L3-RFFL, MRPS26, MTX2, EEF1B2, DAZAP1, LOC100129148, FBXL17, NANP, GLCCI1, PLXNB2, VPS4A, PGCKA1, BRD1, SLC13A3, TMEM150C, SLFN5, MRPS33, TPI1,
HOXB3, SLC51A, LRP4, H2AX, TIMM50, ZNF496, NUDT14, PLEKHG1, TEAD4

Low expression (689):
PLBD2, ABHD6, IFT81, PPARA, PPP1R21, ERC1, FER1L5, C11orf16, KEAP1, EFCAB12, ARMC8, MYO1H, WDR38, ASTE1, RAB8B, YBEY, FAM43A, FSD1L, SYF2, STX5, SLC4A9, MAPKBP1, LOC100130219, TTC1, PFN4,
SLC25A42, SLC30A4, TMPRSS6, VPS29, UBE3B, MEIG1, SYNE3, LACTB, KCTD10, DIABLO, IL16, RPS27L, FZD2, PAIP2, PODNL1, ZGLP1, ANKRD24, CERS5, SNIP1, NR4A3, PINK1, COQ10A, CALCOCO1, DRC9, P2RX6,
KIF20B, TOE1, KATNAL1, NPPA, CEP19, OS9, GRIK1, MUC3B, SLC25A34, SEPTIN6, MIR4680, ACAD11, TNK2, PDCD4, SH3BGR, SIGLEC10, HEATR6, FXR1, MORF4L1, LRGUK, FICD, LCA5L, STAR, NHLH1, YIPF1,
WDR97, RNF38, PPP1R12A, TBC1D23, RRAGC, SOCS1, PMP22, SNRK, YAF2, MRPS22, CSNK1G1, SUFU, KPNA1, NEURL1, ANO10, ZCRB1, MESP1, TESK2, HSP90AB2P, CACUL1, IFT122, ZMYND10, SLU7, CASS4, TEX14,
ARHGAP10, SLC31A2, CFAP206, CD47, AGAP2-AS1, TSPAN10, GIT2, ABCB9, MTRFR, PCDH12, LINC00852, PLPP1, PPP1R18, C17orf58, CDC25C, PRKAG1, TCAF2, LAPTM5, NODAL, ARHGEF39, TAMALIN, MINPP1, HAPLN3, GLIPR2, LMAN2L,
TMEM234, SOAT2, ZNF844, ZNF137P, FLJ42351, TMEM263, MIR4321, ATP8B3, PPP4R4, RLF, TMEM151B, AKIP1, CIMIP2B, HOXC6, SENP2, ZKSCAN2, SPPL3, MUC3A, GLB1L, MKRN2, PAPPA, FOXJ3, HP1BP3, SENP5, DISP2,
SEC22A, AGAP2, NFIX, FAM151B, LOC100268168, HMGN2P46, CDV3, TECTA, PIWIL4, NPHP3-ACAD11, ACAP2, ACOX2, SORBS1, ORMDL2, ACTR1A, SLC45A3, LIMS2, MGARP, MIR922, ZSCAN5A, POP5, DGLUCY, ATP1B3, SFR1, CFAP210,
GM2A, CDK2, CRIPT, KAT7, LINC01547, ZCCHC17, GOLGB1, ERICH6, FEM1C, MESD, FTO-IT1, HCLS1, PTMS, SKIDA1, TTLL13, SELENOS, CEL, MUL1, CDH4, GPR146, ABTB1, FRG1, WASHC3, LRRC37B, TCF7L1,
BUB3, IKBIP, PKD2L2, GMPS, SF3A3, SAR1A, DMAP1, DERL2, DAPK1, FTX, SRP19, PLCG2, SOCS2, MKLN1-AS, CLIP2, POC5, NATD1, MYLK2, NEMP1, BTG1, MFNG, STX2, B4GALT7, POGLUT1, KLF2,
SWI5, IK, SIN3A, RNU2-1, CEP57L1, DNAJC14, DZIP1L, VPS33B, MBD4, PSPN, NTAN1, SLC39A5, TLCD3B, FAT2, ZNF155, CCDC59, DCTN4, ZBTB43, CFAP58, ANXA6, ZNF557, HAPSTR1, WDR54, KDM4A-AS1, CHST14,
RAB5B, RCAN1, STAT2, SSR3, LOC100507033, VPS33A, ZNF625-ZNF20, MRPL47, TRMO, DNAAF19, DNAJB5, COPB2, PDCD7, PNPLA7, STMN1, OAF, LOC100129550, SEPTIN4, DQX1, DNAJC8, PKNOX1, FAM86HP, SENP1, PSMB7, CZIB,
ASB8, SETX, ANKHD1, UBE2Q2, ZNF266, AGTRAP, ATL1, HCFC2, RUBCN, STK10, RETREG2, SNX30, LOC100130856, MT-TR, SSR4P1, RNU2-2, CDK9, ZNF20, PBX4, ANKHD1-EIF4EBP3, MIR3198-2, PIK3CD, C4B, SKOR1, SPATA31H1,
TMEM167A, USP48, STX1B, ZNF232, PDE4B, GET3, PAK2, PDZD7, MIER1, CDK18, TICAM2, ZIC2, RTF1, NXN, LOC100287329, STXBP5, MOB3A, SCN8A, GNG7, NOMO3, ITGA6, ITPRIP, LOC100507373, BTG3, SLC35D1,
RASA3, AXDND1, MB21D2, LINC01530, KIF23, ACTA1, GNPTAB, LINC02878, CHAF1B, CAP1, SLF2, LOC100507156, FADS3, CPED1, MAP2K5, TSC1, ZC3H10, RABL2A, ESYT1, MSL2, MT-TW, DRC10, DCAF15, PPP2CA, DNAJC9,
TNK2-AS1, MORN3, MARCHF8, SEMA6B, PLIN4, TIPARP, ITGB2, ITGA7, IFNAR2, C4A, MED8, BBIP1, BCYRN1, LYL1, GLT8D1, RNF11, AMDHD1, FKBP15, LINC01465, ABCA17P, SRSF4, MROH7-TTC4, UBXN7, HSDL2, MTAP,
ZNF83, AP4B1-AS1, APH1B, RASGRF1, GNS, GHRL, BRD3OS, ZSCAN5B, FSIP1, ST7-OT4, NRM, GNAI3, TPM1, SLC2A6, ADAMTSL5, SNORD18B, ZNF346, SUPT7L, PDE4C, IL20RB, DYRK3, MYH11, NUDT2, IQGAP1, TMEM158,
SLC26A2, KDM4D, STARD9, CORO1C, NOD1, LOC100507217, ASB7, APOBR, TCTN1, XRN1, LRCH3, ST3GAL3, CDK17, GMFG, ULK4, BTN3A2, PBX3, ATG3, NFYC, CNNM2, PFDN1, TOM1L2, PBX2, ARSG, CHSY1,
ATP6V0E1, COL11A2, CNEP1R1, NOPCHAP1, C1orf50, CCDC50, P3H1, TLE4, TLN2, RHEBL1, TINCR, HACD1, MORN1, LAG3, LOC145694, CDCA8, FMNL3, TYMS, LRRC37A3, TMOD1, CD82, TOR1A, NPPA-AS1, ABLIM2, CFAP36,
CNN3, CFAP57, CLDND1, SPOCD1, CCDC14, WAS, RNF5P1, ARHGEF40, CAPN3, TTC4, SLIT1, PEX11A, ZNF317, KLHL29, MMP19, IL10RB-DT, ZNF197, TOR1B, OGG1, GABPB2, MED27, TNFRSF1B, IER5, PPP6C, FAM13B,
TLL2, CDKL1, ADGRB2, ARB2A, ACSL4, TRIM41, ZNF177, MUTYH, FNDC3B, ZNF85, AP4B1, TP53BP1, PPHLN1, SPACA9, ATOSB, TCTN3, TMEM67, DENND10P1, KNSTRN, MYH15, PDCD4-AS1, ETFBKMT, LCMT1, LSG1, MIR3911,
FBXL4, SLC49A4, CRYZL1, ADCY5, BBS12, FER, SLCO3A1, MATN1, LDLRAD4, STIL, INKA1, KIF17, PRR5L, BFAR, PTENP1, C1GALT1, C10orf88, SLC36A1, SMARCD1, PTTG1, DNAAF8, C12orf43, CFP, ADPRS, PRR22,
IFT57, TMCC2, TFG, PRPH, ZNF611, SENP8, GPAM, MYH3, ANK1, CCDC81, ITGA9, ZNF846, IKZF4, PSMD9, RNF19B, CYB5D2, LOC100506282, NEURL1B, SAMD14, WDR53, HIRIP3, MT-TD, HBEGF, TBC1D15, TTBK2,
PRC1-AS1, ANKDD1A, MAP4K5, PPP3CA-DT, SLC61A1, PGBD3, LOC100652758, LOC100128979, GCOM1, LOC653712, PRIM2, BLOC1S2, DCTN2, ZER1, THG1L, ZNF700, MATN1-AS1, WNT2B, ZNF251, DGCR6, ATP13A3, DUSP18, PRPF18, HARS1, FAM32A,
ATXN2, AP3S2, IL11RA, RFC4, SUSD2, FGFR1, HPF1, TNIP1, DONSON, DLX4, NUAK2, MPI, CSF1R, GINS4, CDKN1C, TCTN2, ZNF703, MRAS, DPYSL2, GHRLOS, PLOD1, ISY1-RAB43, CIRSR, MICOS10-NBL1, ZRANB1,
SNX1, CDC23, TMEM44, TCFL5, RFC5, C4B_2, PDIA3P1, TVP23A, WNT4, RNF167, XXYLT1, CEP97, PBXIP1, TMEM139, P4HA2, POPDC2, MPHOSPH9, CEP104, MEF2B, BORCS8-MEF2B, KIF11, PRDM4, MEIS3, DRC2, UBTD2,
GPANK1, TMEM107, NRBF2, MAN1B1, YIPF5, OGFOD2, HIF1A-AS2, MIR3682, RRM2, ARPIN-AP3S2, CFAP96, ADAM10, MFAP1, MACO1, SLC9A6, MYG1, NT5DC3, SPRYD3, KIAA0930, ZDHHC17, PTTG1IP, MTBP, ECM1, LSM11, SIAH2,
GID4, CCDC107, MED7, DNAH17, BMS1, HSPB1, RMP64, CMSS1, FES, MDGA1, SMC4, WNK4, EME1, METAP2, RSBN1, MORC3, KCND1, LOC100130950, SLC38A9, HAS3, MYO1F, CFAP45, COL16A1, CNTROB, PEX12,
SSH1, ZNF702P, RUFY1, FAM228B, UBE2G1, ATG101, PCSK4, ZNF329, LNP1, NDUFB5, AGER, CIP2A, FRA10AC1, STX8
